Ferroptosis drivers, FerrDb: gene and evidence
Organism: Homo sapiens
Each line gives the evidence, then the gene.

Overexpression of TNFSF11 reduces GPX4 levels and increases sensitivity to ferroptosis inducers in lung adenocarcinoma [TNFSF11 inhibits GPX4, GPX4 inhibits Ferroptosis; validated; PMID 38594779] -> TNFSF11
Furthermore, PRMT7 overexpression promoted inflammation, oxidative stress, and ferroptosis during SAP [PRMT7 promotes HMGB2, HMGB2 promotes ACSL1, ACSL1 promotes Ferroptosis; validated; PMID 38376246] -> PRMT7
The upregulation of PRMT2 further accelerated microglia polarization by activating ferroptosis through the β-catenin-GPX4 axis [PRMT2 inhibits β-catenin, β-catenin promotes GPX4, GPX4 inhibits Ferroptosis; validated; PMID 38430350] -> PRMT2
miR-342-3p hinders the malignant progression of PC by promoting ferroptosis [MIR342 inhibits CA9, CA9 inhibits Ferroptosis; validated; PMID 38438595] -> MIR342
miR-122-5p promotes ferroptosis through CS [MIR122 inhibits CS, CS inhibits Ferroptosis; validated; PMID 38693171] -> MIR122
ARHGAP10, Transcriptionally Regulated by Sodium Butyrate, Promotes Ferroptosis of Ovarian Cancer Cells [ARHGAP10 inhibits GPX4, GPX4 inhibits Ferroptosis; validated; PMID 38812318] -> ARHGAP10
CircSCUBE3 promoted ferroptosis to inhibit lung adenocarcinoma progression [CircSCUBE3  inhibits GPX4, GPX4 inhibits Ferroptosis; validated; PMID 38430026] -> CircSCUBE3
CircPSEN1 activates ATG5-NCOA4-FTH1 axis leading to ferroptosis [CircPSEN1 inhibits ATG5, ATG5 promotes NCOA4, NCOA4 inhibits FTH1, FTH1 promotes Ferroptosis; validated; PMID 38365078] -> CircPSEN1
In conclusion, our findings demonstrated that the inhibition of miR-182-5p attenuated sevoflurane-induced ferroptosis in HEI-OC1 cells by targeting GPX4 [MIR182 inhibits GPX4, GPX4 inhibits Ferroptosis; validated; PMID 38928480] -> MIR182
Still, the knockdown of TNFSF9 ameliorated apoptosis and ferroptosis [TNFSF9 promotes Ferroptosis; validated; PMID 38344886] -> TNFSF9
In summary, ADORA2B, transcriptionally suppressing by MYC, promotes ferroptosis of chondrocytes via inhibition of the PI3K/Akt pathway [ADORA2B inhibits PI3K, PI3K promotes Akt, Akt inhibits Ferroptosis; validated; PMID 38174997] -> ADORA2B
ARHGAP6 Suppresses Breast Cancer Tumor Growth by Promoting Ferroptosis via RhoA-ROCK1-p38 MAPK Signaling [ARHGAP6 promotes Ferroptosis; validated; PMID 38287795] -> ARHGAP6
Tumor suppressor Par-4 activates autophagy-dependent ferroptosis [PAWR promotes Ferroptosis; validated; PMID 38886572] -> PAWR
Taken together, the CPEB4 promoted trophoblast cell ferroptosis through mitochondrial damage by the induction of PFKFB3 expression [CPEB4 promotes PFKFB3, PFKFB3 promotes Ferroptosis; validated; PMID 38305290] -> CPEB4
Knockdown of ERRFI1 suppressed OGD/R-induced ferroptosis in hepatocytes [ERRFI1 promotes GRB2, GRB2 promotes Ferroptosis; validated; PMID 38862918] -> ERRFI1
CYLD enhanced the sensitivity of PCa cells to ferroptosis in vitro [CYLD promotes ACSL4, ACSL4 promotes TfR1, TfR1 promotes Ferroptosis, CYLD promotes Hippo, Hippo promotes YAP, YAP promotes Ferroptosis; validated; PMID 38246916] -> CYLD
HNF4A-AS1 depletion inhibits sorafenib-induced ferroptosis via decreasing intracellular PUFA content in HCC cells [HNF4A-AS1 inhibits DECR1, DECR1 inhibits PUFA, PUFA promotes Ferroptosis; validated; PMID 39629121] -> HNF4A-AS1
ZDHHC16 inhibition decreased ferroptosis of DPSCs [ZDHHC16 promotes Ferroptosis; validated; PMID 38532349] -> ZDHHC16
circPKN2 promotes ferroptosis in BC cells [CircPKN2 inhibits SCD1, SCD1 inhibits Ferroptosis; validated; PMID 38802550] -> CircPKN2
Taken together, DNA methyltransferase DNMT3B aggravates ferroptosis and oxidative stress in NPCs via regulating SLC40A1 [DNMT3B inhibits SLC40A1, SLC40A1 inhibits Ferroptosis; validated; PMID 38705495] -> DNMT3B
In vivo, miR-1909-5p suppression reduced ferroptosis and mitigated AD progression in the murine model [MIR1909 inhibits GPX4, GPX4 inhibits Ferroptosis; validated; PMID 38897284] -> MIR1909
On the other hand, downregulation of PTGER3 inhibits ferroptosis by increasing GPX4 expression and activating the PI3K-AKT pathway [PTGER3 inhibits GPX4, GPX4 promotes (PI3K/AKT), (PI3K/AKT) inhibits Ferroptosis; validated; PMID 38566528] -> PTGER3
TRIM28 Inhibits Microglia Autophagy and Promotes Ferroptosis [TRIM28 inhibits GSK3B, GSK3B inhibits Ferroptosis; validated; PMID 38647647] -> TRIM28
Loss of AR-regulated AFF3 contributes to prostate cancer progression and reduces ferroptosis sensitivity by downregulating ACSL4 based on single-cell sequencing analysis [AFF3 promotes  ACSL4, ACSL4 promotes Ferroptosis; validated; PMID 38478171] -> AFF3
Taken together, our results indicate that MAFF promoted ferroptosis of LUAD cells [MAFF promotes Ferroptosis; validated; PMID 38266355] -> MAFF
